copper ion transmembrane transporter activity
Xenopus laevis, Gene Ontology annotations

Enables the transfer of copper (Cu) ions from one side of a membrane to the other.

Identifier: GO:0005375
Parent terms: is a transition metal ion transmembrane transporter activity
Child terms with annotated genes: P-type monovalent copper transporter activity (2)
Aspect: molecular function
Evidence codes: IEA electronic annotation

Genes annotated directly: enables, IEA (4):
slc31a1.S, slc31a2.S, atp7b.L, slc31a1.L

Further genes annotated to more specific terms (1):
- atp7a.L (ATPase copper transporting alpha L homeolog)
